Organism: Homo sapiens
Source: Enrichr library GWAS Catalog 2025
Set type: genes mapped to variants associated with a trait
Resource: https://www.ebi.ac.uk/gwas

Genes (65):
- ABCA1 (ATP binding cassette subfamily A member 1)
- ABCA6 (ATP binding cassette subfamily A member 6)
- ABCB11 (ATP binding cassette subfamily B member 11)
- ABCG8 (ATP binding cassette subfamily G member 8)
- ABO (ABO, alpha 1-3-N-acetylgalactosaminyltransferase and alpha 1-3-galactosyltransferase)
- ACAA2 (acetyl-CoA acyltransferase 2)
- AGPAT5 (1-acylglycerol-3-phosphate O-acyltransferase 5)
- APOB (apolipoprotein B)
- APOH (apolipoprotein H)
- BANF2 (BANF family member 2)
- BCL3 (BCL3 transcription coactivator)
- CCDC93 (CCC complex scaffolding subunit CCDC93)
- CEACAM16 (CEA cell adhesion molecule 16, tectorial membrane component)
- CELSR2 (cadherin EGF LAG seven-pass G-type receptor 2)
- CERT1 (ceramide transporter 1)
- CREB3L2 (cAMP responsive element binding protein 3 like 2)
- CYP26A1 (cytochrome P450 family 26 subfamily A member 1)
- DDX56 (DEAD-box helicase 56)
- DNAH11 (dynein axonemal heavy chain 11)
- DOCK7 (dedicator of cytokinesis 7)
- EHBP1 (EH domain binding protein 1)
- FADS2 (fatty acid desaturase 2)
- FRK (fyn related Src family tyrosine kinase)
- GMIP (GEM interacting protein)
- GPAM (glycerol-3-phosphate acyltransferase, mitochondrial)
- HNF1A (HNF1 homeobox A)
- HNF4A (hepatocyte nuclear factor 4 alpha)
- HPR (haptoglobin-related protein)
- INSIG2 (insulin induced gene 2)
- KPNB1 (karyopherin subunit beta 1)
- LDLR (low density lipoprotein receptor)
- LIPG (lipase G, endothelial type)
- LPA (lipoprotein(a))
- MACO1 (macoilin 1)
- MAMSTR (MEF2 activating motif and SAP domain containing transcriptional regulator)
- MTARC1 (mitochondrial amidoxime reducing component 1)
- MYLIP (myosin regulatory light chain interacting protein)
- MYOF (myoferlin)
- N4BP2L1 (NEDD4 binding protein 2 like 1)
- NFE2L3 (NFE2 like bZIP transcription factor 3)
- NT5DC1 (5'-nucleotidase domain containing 1)
- NYNRIN (NYN domain and retroviral integrase containing)
- PCSK9 (proprotein convertase subtilisin/kexin type 9)
- PLG (plasminogen)
- PPARG (peroxisome proliferator activated receptor gamma)
- RAB3GAP1 (RAB3 GTPase activating protein catalytic subunit 1)
- RP1 (RP1 axonemal microtubule associated)
- SIM1 (SIM bHLH transcription factor 1)
- SLC44A4 (solute carrier family 44 member 4)
- SMARCA4 (SWI/SNF related BAF chromatin remodeling complex subunit ATPase 4)
- SMC6 (structural maintenance of chromosomes 6)
- SNX17 (sorting nexin 17)
- SNX5 (sorting nexin 5)
- SOX17 (SRY-box transcription factor 17)
- ST3GAL4 (ST3 beta-galactoside alpha-2,3-sialyltransferase 4)
- SURF6 (surfeit 6)
- SYN2 (synapsin II)
- TDRD15 (tudor domain containing 15)
- TECTB (tectorin beta)
- TRIB1 (tribbles pseudokinase 1)
- TRIM2 (tripartite motif containing 2)
- UBXN2B (UBX domain protein 2B)
- ZER1 (zyg-11 related cell cycle regulator)
- ZHX3 (zinc fingers and homeoboxes 3)
- ZNF648 (zinc finger protein 648)

Gene set: LDL LEVELS IN CURRENT DRINKERS
